Organism: Rattus norvegicus
Source: Gene Ontology annotations
Aspect: molecular function
Evidence codes: IBA biological aspect of ancestor; IDA direct assay; IEA electronic annotation; ISO sequence orthology; ISS sequence or structural similarity

Genes annotated directly (15):
- Eef2 (eukaryotic translation elongation factor 2): enables, IDA PMID:3801485
- Gtf3a (general transcription factor III A): enables, ISS; ISO
- Hmgb1 (high mobility group box 1): enables, IDA PMID:18845125
- Mdm2 (MDM2 proto-oncogene): enables, IEA; ISO
- Mrpl18 (mitochondrial ribosomal protein L18): enables, IEA; ISO
- Nop53 (NOP53 ribosome biogenesis factor): enables, IBA; IEA; ISO
- Rpf2 (ribosome production factor 2 homolog): enables, ISO
- Rpl11 (ribosomal protein L11): enables, ISO
- Rpl3 (ribosomal protein L3): enables, IDA PMID:3301408
- Rpl4 (ribosomal protein L4): enables, IDA PMID:3301408
- Rpl5 (ribosomal protein L5): enables, IDA PMID:6430881; IEA; ISO
- Rpl5l1 (ribosomal protein L5-like 1): enables, IEA
- Rpl7 (ribosomal protein L7): enables, IDA PMID:3301408
- Rrs1 (regulator of ribosome synthesis 1): enables, ISS; ISO
- Tst (thiosulfate sulfurtransferase): enables, ISS; ISO

GO term: 5S rRNA binding
Binding to a 5S ribosomal RNA, the smallest RNA constituent of a ribosome.
Identifier: GO:0008097
Parent terms: is a rRNA binding
